Disease: syndromic X-linked intellectual disability
Species: Homo sapiens
Database: Alliance of Genome Resources disease annotations
Description: A syndromic intellectual disability characterized by an X-linked inheritance pattern.
Identifier: DOID:0060309
Synonyms: syndromic X-linked mental retardation
Parent terms: is a syndromic intellectual disability; is a X-Linked Intellectual Developmental Disorders
Child terms with annotated genes: Arts syndrome (4); Borjeson-Forssman-Lehmann syndrome (1); Armfield syndrome (1); Renpenning syndrome (1); syndromic X-linked intellectual disability Lubs type (1); syndromic X-linked intellectual disability 5 (1); MEHMO syndrome (2); syndromic X-linked intellectual disability Snyder type (1); Prieto syndrome (1); syndromic X-linked intellectual disability Hedera type (2); syndromic X-linked intellectual disability Najm type (8); syndromic X-linked intellectual disability Claes-Jensen type (4); syndromic X-linked intellectual disability type 10 (1); syndromic X-linked intellectual disability Turner type (1); syndromic X-linked intellectual disability Siderius type (1); Wilson-Turner syndrome (2); Wieacker-Wolff syndrome (1); corpus callosum agenesis-intellectual disability-coloboma-micrognathia syndrome (1); syndromic X-linked intellectual disability 34 (1); syndromic X-linked intellectual disability Nascimento type (1); syndromic X-linked intellectual disability 14 (1); syndromic X-linked intellectual disability Cabezas type (1); syndromic X-linked intellectual disability 94 (1); syndromic X-linked intellectual disability Raymond type (1); Christianson syndrome (1); syndromic X-linked intellectual disability Shashi type (1); X-linked intellectual disability-psychosis-macroorchidism syndrome (1); female-restricted Wieacker-Wolff syndrome (1); syndromic X-linked intellectual disability Pilorge type (1); syndromic X-linked intellectual developmental disorder Bain type (1); X-linked neurodevelopmental disorder with poor or absent speech and behavioral abnormalities (1); syndromic X-linked intellectual developmental disorder, Snijders Blok type (1); syndromic X-linked mental retardation 35 (1); syndromic X-linked mental retardation Hough type (1); Billuart-type X-linked syndromic intellectual developmental disorder (4); X-linked intellectual disability-hypotonic facies syndrome-1 (1); X-linked intellectual developmental disorder 109 (1); syndromic X-linked intellectual disorder Lujan-Fryns-type (1); X-linked mental retardation Gustavson type (1); Basilicata-Akhtar syndrome (1); Van Esch-O'Driscoll syndrome (1); Paganini-Miozzo syndrome (1); X-linked intellectual developmental disorder 108 (1); Mullegama-Klein-Martinez syndrome (1); female-restricted syndromic X-linked intellectual disability 99 (1); Tonne-Kalscheuer syndrome (1); X-linked intellectual disability-short stature-overweight syndrome (1); Raynaud-Claes syndrome (1); Partington syndrome (1); X-linked Aarskog syndrome (4)
Evidence codes: IAGP association of genotype and phenotype; IEA electronic annotation

Associated genes (12):
- ARX (aristaless related homeobox): implicated via orthology, IEA based on Arx (Mmu)
- ATP6AP2 (ATPase H+ transporting accessory protein 2): implicated via orthology, IEA based on ATP6AP2 (Dme)
- CASK (calcium/calmodulin dependent serine protein kinase): implicated via orthology, IEA based on CASK (Dme)
- HUWE1 (HECT, UBA and WWE domain containing E3 ubiquitin protein ligase 1): implicated via orthology, IEA based on eel-1 (Cel)
- KDM7A (lysine demethylase 7A): implicated via orthology, IEA based on jmjd-1.2 (Cel)
- MPP1 (MAGUK p55 scaffold protein 1): implicated via orthology, IEA based on CASK (Dme)
- NKAP (NFKB activating protein): implicated, IAGP
- PHF2 (PHD finger protein 2): implicated via orthology, IEA based on jmjd-1.2 (Cel)
- PHF8 (PHD finger protein 8): implicated via orthology, IEA based on jmjd-1.2 (Cel)
- RAB39B (RAB39B, member RAS oncogene family): implicated via orthology, IEA based on Rab39b (Mmu)
- TAF1 (TATA-box binding protein associated factor 1): implicated, IAGP
- ZFX (zinc finger protein X-linked): implicated, IAGP

Further genes annotated to more specific terms (62):
ARHGAP42 IGBP1 AP1S2 WNK3 STAG2 CLCN4 HS6ST2 CSNK1A1L CSNK1A1 RBMX MED12 EIF2S3B POLA1 GRIA3 SLC9A7 MECP2 PQBP1 DDX3X RPL10L CSNK1E FGD1 ZC4H2 FGD4 PRPSAP2 RLIM
ZDHHC9 NONO FAM50A HNRNPH2 AFF2 PRPS1 UPF3B GLRA2 USP9X SMS KDM5D PRPSAP1 KDM5A TPTEP2-CSNK1E EIF2S3 THOC2 IQSEC2 HSD17B10 ARHGAP26 ARHGAP10 SLC9A6 CNKSR2 OPHN1 CUL4B LAS1L
FGD3 UBE2A HDAC8 CSNK1D FGD2 PITX2 KDM5B ATRX MSL3 PHF6 RPL10 KDM5C
